# reversible

Organism: Homo sapiens
Source: Harmonizome dataset GeneRIF Biological Term Annotations
Set type: biological term
Association: gene-biological term associations from literature-supported statements describing functions of genes
Measurement: association by literature curation

Genes (196):
IFNA14, TNC, DNAJC24, DCXR, CDH13, SPTA1, RPSA, IFNA21, HCK, DNM1L, HTT, CD40, SCNN1G, PPP2R5A, PRDX2, VEGFA, CPLX1, PTPN1, TP53, HRAS, PAPPA, FOXC1, RBM5, ESR1, CTPS1,
TTN, IFNA4, IGF1R, CACNA1A, NOS3, PLG, LCK, RPIA, IMPDH2, REL, TGFB1, HSD3B2, RAD51, TP63, F13A1, AMH, MAPT, INSR, GLRX, PDCD1, CSN2, ABCG2, TXN, APOA1, NSD1,
MIR26B, RELA, IFNA5, LIPE, CTCF, HSP90AA1, DCK, MYC, SAMHD1, TRPV4, HSPB8, NOX1, SATB1, NR3C1, PTEN, NEIL2, CDKN1B, KYAT1, ABL1, FTO, FAS, CBS, PRG2, CDC25A, PEX5,
ESR2, HFE, SLC26A4, KCNA3, DLL4, KDM2A, CASP1, THY1, SLC6A5, IFNA2, KPNB1, MRE11, HMGB1, CTSL, MAP1S, CDKN1A, CASP3, POU5F1, ADAM17, RBP4, TNFAIP3, IREB2, EGFR, TP73, TAF5,
NTHL1, PTPN6, HOXA9, ACP1, CD34, PRDX1, TTR, ADAMTS13, CD4, BCR, PXN, P2RX7, VWF, P2RX4, HDAC6, ADCY1, VCP, XIST, C1GALT1, SLC31A1, ITGA4, IL12B, ALB, RBM10, BDNF,
LGALS8, IDH1, NFAT5, SULT2A1, TPM3, CCND3, NUP153, RAD50, SNCA, IFNA17, SCN5A, ID2, KCNK1, CLIC1, PTK2, IFNA1, IDH2, ALKBH5, MYD88, FGG, NANOG, GLRA1, GNAI3, FOXO1, P2RY12,
HNRNPD, SUMO1, FOXC2, MGMT, PDPK1, SERPINE1, HEXIM2, PIK3CG, ELOB, TF, IFNA10, YAP1, NRG1, TNF, APOE, MMP9, IFNA6, GPSM1, COX4I1, MET, CSK, ZEB1, IFNA13, DPYSL2, SLC22A6,
PARP1, FAH, EGF, MAOB, XPC, PTPN11, TJP1, DZIP1, MAX, C1GALT1C1, PGR, KCNA2, EPO, ZNF148, PPARGC1A, TNNT1, IFNA7, IFNA8, AGO1, CCDC88A, OCLN
